Organism: Gallus gallus
Source: Gene Ontology annotations
Aspect: biological process
Evidence codes: IBA biological aspect of ancestor; IEA electronic annotation; ISS sequence or structural similarity

Genes annotated directly (6):
- BANK1 (B-cell scaffold protein with ankyrin repeats 1): involved in, IBA
- FLCN (folliculin): involved in, ISS
- INPP5K (inositol polyphosphate-5-phosphatase K): involved in, IBA; IEA
- PLEKHA1 (pleckstrin homology domain containing A1): involved in, IBA; IEA
- PTPRJ (protein tyrosine phosphatase, receptor type J): involved in, ISS
- SLC9A3R1 (SLC9A3 regulator 1): involved in, IEA; ISS

Genes annotated directly: involved in, IEA (24):
DAB2IP, DAG1, EPHA7, FKBP5, GLTSCR2, GPER1, HYAL2, LEMD2, MSTN, MUL1, PDCD6, PHLPP1, PIK3IP1, PPP2CA, PTEN, RACK1, RUBCN, SFRP5, SH2B3, SIRT1, TREM2, TWIST1, USP49, WDR91

GO term: negative regulation of phosphatidylinositol 3-kinase/protein kinase B signal transduction
Any process that stops, prevents, or reduces the frequency, rate or extent of phosphatidylinositol 3-kinase/protein kinase B signal transduction.
Identifier: GO:0051898
Synonyms: negative regulation of phosphatidylinositol 3-kinase signaling/protein kinase B signal transduction; negative regulation of PI3K-PKB/Akt pathway; negative regulation of PI3K/Akt signal transduction; negative regulation of PI3K/PKB signal transduction
Parent terms: is a regulation of phosphatidylinositol 3-kinase/protein kinase B signal transduction; is a negative regulation of intracellular signal transduction
Regulates: negatively regulates phosphatidylinositol 3-kinase/protein kinase B signal transduction
